microRNA set: FEZ2
Species: Homo sapiens
Database: miEAA, miRTarBase mature

microRNAs (15):
hsa-miR-106b-5p, hsa-miR-155-5p, hsa-miR-17-5p, hsa-miR-20a-5p, hsa-miR-20b-5p, hsa-miR-302a-5p, hsa-miR-3136-5p, hsa-miR-3682-5p, hsa-miR-4282, hsa-miR-4439, hsa-miR-4477a, hsa-miR-519d-3p, hsa-miR-634, hsa-miR-93-5p, hsa-miR-943
